# ZNF285 (zinc finger protein 285)

Organism: Homo sapiens
Source: ChEA3 tissue library, prostate
Content: genes co-expressed with the factor in samples of this tissue

Co-expressed genes (300):
ZNF599, ZNF221, ZFP82, ZNF227, ZNF583, ZNF567, ZNF222, BEND6, ZNF568, ZNF229, ZNF461, SCLT1, GPRASP3, ZNF829, LGI1, KCNN1, CDC27P3, FAM204A, TDRD3, ZNF566, RP11-244E17.1, NMT2, SCO1, RAD51C, U2AF1L4,
SNX31, SCAI, EXOC6, CHURC1, THOC5, PRKN, ZNF620, ZNF268, CTD-2528L19.4, AC083873.4, ING3, WASHC3, RNASEH2B, GKAP1, DGKB, RUNDC3B, RASL10B, ABRAXAS1, DNAJC5B, FERRY3, SLC30A8, ZNF576, NUDT6, P2RX6, RP11-154D6.2,
ZNF705G, ZFP30, PRR29, LRRC34, LYRM7, RP5-874C20.8, RPL12P10, PKNOX1, ZNF112, CCDC198, CCNI2, ZNF570, HAUS3, DNAJC24, IL13, SPINK9, ZNF546, SLC39A12, ZSCAN12, NUBPL, NT5C3AP1, MYO18B, TNNT2, CTD-2026G22.1, SEL1L2,
RP3-369A17.6, ANGPTL5, PSD, KIN, RP3-403A15.5, BTBD16, LGALS12, BIRC7, SPINK4, HEMK2, CES5A, ERVFRD-1, ECSCR, RP11-578F21.6, TSKS, SLC5A7, RPGRIP1L, BFSP1, RBM34, HACE1, ZIM2, CEP63, CASR, RPL5P6, NME7,
NCR1, RP11-324H7.1, CHURC1-FNTB, SVOP, ATP13A4, KCNIP1, HAND1, TBX20, BCKDHB, MCPH1, ELP2, MTA3, CIDEA, RHOXF1, DEFB124, ANKRD30BP2, ZNF738, RIT2, KRT83, PIGP, LRRC23, CTD-2587H24.4, COX7A1, FABP4, L2HGDH,
NKAP, CRYZL1, ETFBKMT, CRTAM, MROH2A, XPNPEP2, ZNF100, CAMLG, ZNF510, USP45, METTL15, GPLD1, ZNF788P, GJD2, RP11-325E14.2, MRPL48, HCST, LCORL, RPL5P22, ZNF234, HMGB1P26, ANKRD20A3P, RP11-718B12.5, AC002985.3, PACRGL,
LOXHD1, PTGR2, TOR1AIP1, FAM9C, ANKRD31, ESYT3, BCO1, RP11-179A10.2, ZNF396, RPL12P8, SNCG, ZNF382, AFG1L, SLN, GLT1D1, FKBP7, AC084219.2, WDR31, IPCEF1, ZNF569, RASGEF1C, ZNF726, ZNF143, ZG16, LRRC49,
IFT54, DNAAF11, TTC39C, AOC4P, SLC35F1, ANGPT2, ZNF181, FOXP2, GCFC2, RPL10AP5, MILR1, HAS1, PPP1R14A, ZNF169, GRIN3B, SRD5A1, MAB21L3, PPIL6, RP11-286N22.8, CEACAM21, TATDN3, BTBD8, VIP, FXYD6-FXYD2, MSH3,
FAM76B, TOR1AIP2, HMGB3P5, RNF130, ICE2, GTPBP10, DNAJB5P1, CRPPA, AKAP6, ZNF273, CES1P1, TTC16, NLRP8, CETN3, SNAPC3, BCLAF1P2, ANXA13, MMS22L, GEMIN6, TMEM161B, ZNF542P, AC079834.1, CCDC186, ZNF354C, RPL23AP75,
SLC2A4, RPL21P111, CNDP1, EIF4E, ZRANB3, RP13-258O15.1, ZNF418, ST13P19, RP3-445O10.1, RHOXF2B, ZNF230, CCT6B, COX18, ZNF77, ZNF33B, RPL5P32, MORF4, ATG10, WDR49, MYEF2, PRR19, ZNF556, EGFL6, PUS10, CCDC112,
SENP8, CRB1, ZNF780A, ZNF850, TAS2R14, TMEM68, ZNF235, MAPDA, NEMP2, ABCC13, ZBED11, RPL12P34, IFT81, DYNC1I1, ABHD18, N4BP2, CEP57L1, POLK, INMT-MINDY4, ARPC4-TTLL3, CATSPER3, MTUS2, TRAPPC8, SGK3, RPL21P127,
RSRC2, FAM227B, RSU1P1, KHK, ETFDH, LRTOMT, DIS3L, ZFP37, RP4-792G4.3, ZNF283, ZNF833P, RPL17P43, SLC16A10, HMGB1P4, ODAD4, ZNF223, RABEPK, FAM229B, SLC30A9, LDHAL6CP, RFTN2, DDX52, KANK3, HSD17B2, LRRC57
